# Ventricular Septal Defects

Organism: Homo sapiens
Source: Enrichr library DisGeNET
Set type: genes associated with a disease
Resource: https://www.disgenet.org

Genes (225):
AAR2, ACVR2B, ADAMTS10, AKT3, AMER1, APOE, ARCN1, ARHGAP31, ARID1B, ARVCF, ASXL1, B3GALT6, B3GLCT, BCOR, BRAF, CANT1, CCBE1, CCDC174, CCDC22, CCND2, CD96, CDC45, CDK13, CEP290, CEP57,
CHD7, CHST3, CITED2, CKAP2L, COMT, CPLX1, CREBBP, CTBP1, CWC27, DDX11, DECR1, DGCR2, DGCR6, DGCR8, DHCR7, DLL4, DNMT3B, DPH1, DTNA, DVL3, DYNC2I1, DYNC2LI1, ECE1, EP300, EPO,
ESCO2, ESS2, ETS1, EVC, EVC2, EXT2, FABP3, FADD, FBN1, FBN2, FGFR1, FGFR2, FGFRL1, FIG4, FLI1, FLNB, FN1, FOXC2, FOXF1, FOXH1, FOXP4, FTO, GATA4, GATA5, GATA6,
GDF1, GH1, GJA1, GLI1, GLI3, GP1BB, GPC3, GPC4, GPC6, HAND1, HAS2, HCCS, HEY2, HIRA, HMGN1, HOXD13, HRAS, HYLS1, HYMAI, IGBP1, IGF1, IGF1R, IRX4, ISL1, JAG1,
JMJD1C, KANSL1, KAT6A, KAT6B, KDM6A, KMT2D, KRAS, LARS2, LEFTY2, LETM1, LONP1, LRP5, LRPAP1, MAP2K1, MASP1, MATR3, MED12, MEIS2, MEOX1, MESP1, MGAT2, MGP, MIR1-1, MIR181C, NAA10,
NEK9, NFATC1, NIPBL, NKX2-1, NKX2-5, NODAL, NONO, NOX5, NR2F2, NRP1, NSD1, NSD2, NTRK3, PALB2, PCSK5, PEX1, PEX16, PFKL, PHGDH, PIGL, PIK3CA, PIK3R2, PITX2, PKD1L1, PLAGL1,
PLN, PPP1CB, PQBP1, PRPF31, PSEN1, PTPN11, RAB23, RBM8A, RERE, RIT1, ROR2, RPL11, RPL15, RPL35A, RPL5, RPS19, RPS6KA3, RREB1, RTN4, RYR2, SALL1, SALL4, SEC24C, SEMA3E, SENP2,
SHOC2, SIX6, SLC19A2, SLC29A3, SMAD2, SMAD3, SMAD7, SMG9, SMN1, SMN2, SNRPB, SOS1, SOX2, SOX9, SPECC1L, STAMBP, STRA6, TAB2, TALDO1, TAPT1, TBX1, TBX18, TBX20, TBX3, TBX5,
TCF21, TCTN3, TGDS, TKT, TMEM260, TP63, TRAIP, TXNL4A, UBR1, UFD1, VAC14, VEGFA, VEGFC, VIPAS39, VPS33B, WASHC5, WNT4, WNT5A, XYLT1, XYLT2, YAP1, YES1, ZEB2, ZFPM2, ZIC3
